Gene list: stoma
Species: Homo sapiens
Database: Harmonizome dataset TISSUES Text-mining Tissue Protein Expression Evidence Scores
Description: The epidermal complex consisting of two guard cells and the pore between them. (BRENDA Tissue and Enzyme Source Ontology, BTO_0000052)
Set type: tissue
Association: protein-tissue associations from automated text-mining of biomedical literature
Measurement: association by text-mining

Genes (235):
APOLD1, SPX, PCK2, PCK1, MMP12, CAT, DCXR, NLRP2, SOD2, MGAM, PLVAP, ATP12A, ATP4A, BOLL, PRODH, HAO2, HAO1, TAF9, DNAH8, MDN1, NSA2, NFXL1, XPOT, MDH1, NFX1,
GSR, MDH2, ALB, DECR1, YME1L1, GAST, SLK, DET1, SPEG, SDHAF3, FBP1, PRPF40B, GUSB, MBNL1, CD6, ELP4, SDF2, CILK1, SUCLG2, RAB1A, ALDH18A1, ARPP21, BBS2, MYB, NSMCE2,
ATP11A, MKKS, TAGAP, FADS3, ECM2, IGSF9, SCRT1, RBBP9, ZNF318, TCTA, GLDC, DKKL1, SHROOM2, AKIP1, PSAT1, ARHGAP6, PTOV1, NHS, SEC23A, GFPT2, SLC16A5, ARPC2, LOX, ELP2, KRT37,
MED25, ITGA2, SLC16A6, ZBTB25, HBG2, FDX1, DDB1, AKR1D1, LRRC38, RAB17, CER1, BIN2, PRAMEF20, SYPL1, ENTPD1, TNFSF13B, GAPDH, ELP1, SOS2, DNAJC15, SPHK1, NUDT3, AIPL1, ALPG, ALPL,
ALPP, ARF5, SST, SYNCRIP, AJAP1, OR4F29, IK, DNAI1, UGP2, SKAP1, ACRBP, ZNF135, PAH, ANXA11, IDH2, LARS1, LACTB, ABRA, RUNX1T1, OR6B2, TNKS, CA6, PRKN, FICD, PSTPIP1,
EEA1, TXK, CGA, STK16, INF2, CHL1, GCG, RDH11, MAPRE1, H1-3, PLCH2, PGK1, PDSS1, NEGR1, DYRK1B, STC2, PMCH, THEM5, SUB1, ENTPD8, NR2F6, RAPH1, GGPS1, H1-2, CA5A,
OGA, TEF, PRPS2, TUFT1, PYY, HRH2, UNC13B, EMG1, MMP15, AQP1, APEH, CTNNA2, GRP, MIRLET7C, LSM4, TFF1, NAAA, TBX4, TP63, PRPS1, CDT1, AVPR2, DCD, OR10K1, ENTPD3,
SMC3, KIF1B, BFSP2, SMAD4, HINT1, HOXC6, GOT2, HOXB3, GLUL, MRPS7, SMS, PPY, MACF1, CDH17, STK38, IKZF3, ACOT13, SPTBN1, NBL1, TRO, VIT, FTH1, CAVIN1, SRM, GCM2,
PALLD, MMP26, ABO, HAPLN1, IGHV3-30, SKI, PNMA2, WAPL, LITAF, ALDOC, DEFA5, AKR7A2, XPNPEP1, TPBG, KERA, SQLE, ALDOB, METTL13, KLRC3, PI3, IL11, CA2, COIL, FEV, CA4,
SDHAF2, ATP6AP1, ATP5PO, RHD, MTR, TARS1, ACE, MASP1, OR10K2, AAAS
